Fut4
Mus musculus, miEAA, miRTarBase mature

microRNAs (4):
- mmu-miR-1195
- mmu-miR-3089-5p
- mmu-miR-363-5p
- mmu-miR-692
